zic3 (zic family member 3 heterotaxy 1 (odd-paired homolog, Drosophila))
Danio rerio, TFLink, small- and large-scale evidence

Targets (9):
- acp5b (acid phosphatase 5, tartrate resistant b)
- cadps2 (calcium dependent secretion activator 2)
- kcnmb2a (potassium calcium-activated channel subfamily M alpha 2a)
- nav3 (neuron navigator 3)
- nos2a (nitric oxide synthase 2a, inducible)
- rabac1 (Rab acceptor 1 (prenylated))
- ryr1b (ryanodine receptor 1b (skeletal))
- si:dkey-172k15.6
- smim24 (small integral membrane protein 24)
